# gga-miR-1626-5p

Organism: Gallus gallus
Source: miRDB v6.0
Method: targets predicted by MirTarget, scored from 50 to 100; a score above 80 is most likely real

Predicted targets, score 80 to 90 (102):
ABCB10 ADAM23 ADCK1 AEBP2 AFF4 AFTPH AGPAT5L AMACR ARHGAP40 ARID2 ARL8B ATRN BORA BPTF BRE BUB1 C5 CCNT2 CRADD CTCF DNTT DOK6 DPH5 DTL ECM2
EIF2B3 EPHA1 EPHA5 EPHA6 EPHB2 ERG FAM102B FAM84B FRMD1 GABARAPL2 GGH GOSR2 HECW2 HS2ST1 IL18 JAG1 KCNB2 KLHDC1 LANCL1 LEMD2 LOC100858919 LOC107049174 LOC416086 LOC771552 LPP
MAP3K5 MBNL2 MEGF11 MFAP3 MOB3C MOCS3 MYL1 NAMPTP1 NECAP1 NFIA NOTCH2 NOX3 OSGIN2 PDZD8 PGR PLBD1 PLCL2 PTPRT PURA RAB38 REV3L RIC3 RIPK3 RNF114 RORB
SACK1F SAXO2 SCAF8 SEC63 SEPHS1 SEPTIN2 SEPTIN7 SLC44A1 SLK SPATA17 STRBP STUM SWSAP1 SYCE3 TAFA2 TBC1D32 TBC1D4 TFDP2 TFIP11 TRAK1 USPL1 VSTM2A WDR89 WNK2 WWOX
XPO6 ZBTB18

Predicted targets, score 90 to 100 (51):
- PRKCE (protein kinase C epsilon)
- LRIG1 (leucine rich repeats and immunoglobulin like domains 1)
- ZFAND5 (zinc finger AN1-type containing 5)
- RARS2 (arginyl-tRNA synthetase 2, mitochondrial)
- SPCS3 (signal peptidase complex subunit 3)
- GCLM (glutamate-cysteine ligase modifier subunit)
- MXD1 (MAX dimerization protein 1)
- ATG5 (autophagy related 5)
- ADH4 (alcohol dehydrogenase 4 (class II), pi polypeptide)
- PHACTR3 (phosphatase and actin regulator 3)
- ERCC6 (ERCC excision repair 6, chromatin remodeling factor)
- PGS1 (phosphatidylglycerophosphate synthase 1)
- PRR14L (proline rich 14-like)
- SLC1A4 (solute carrier family 1 member 4)
- PABPC1 (poly(A) binding protein cytoplasmic 1)
- COL20A1 (collagen type XX alpha 1 chain)
- MXD4 (MAX dimerization protein 4)
- TANK (TRAF family member associated NFKB activator)
- CHD9 (chromodomain helicase DNA binding protein 9)
- LOC101748254 (D-beta-hydroxybutyrate dehydrogenase, mitochondrial-like)
- RUNX1T1 (RUNX1 translocation partner 1)
- HERC2 (HECT and RLD domain containing E3 ubiquitin protein ligase 2)
- RASEF (RAS and EF-hand domain containing)
- ZEB1 (zinc finger E-box binding homeobox 1)
- MBL2 (mannose binding lectin 2)
- KCNA6 (potassium voltage-gated channel subfamily A member 6)
- NNT (nicotinamide nucleotide transhydrogenase)
- FRRS1L (ferric chelate reductase 1 like)
- TMEFF1 (transmembrane protein with EGF-like and two follistatin-like domains 1)
- SERTAD2 (SERTA domain containing 2)
- PTPN3 (protein tyrosine phosphatase, non-receptor type 3)
- PARN (poly(A)-specific ribonuclease)
- TMOD2 (tropomodulin 2)
- RBP7 (retinol binding protein 7)
- LIG4 (DNA ligase 4)
- KLHL15 (kelch like protein 15)
- MOGAT1 (monoacylglycerol O-acyltransferase 1)
- RETREG1 (reticulophagy regulator 1)
- ZBTB49 (zinc finger and BTB domain containing 49)
- ASB11 (ankyrin repeat and SOCS box containing 11)
- ACOD1 (aconitate decarboxylase 1)
- NCKAP1 (NCK associated protein 1)
- CFAP20DC (CFAP20 domain containing)
- TMEM82 (transmembrane protein 82)
- SP4 (Sp4 transcription factor)
- ANK3 (ankyrin 3)
- CCDC126 (coiled-coil domain containing 126)
- MLLT1 (MLLT1, super elongation complex subunit)
- ASCL3 (achaete-scute complex homolog 3 (Drosophila))
- TMPRSS2 (transmembrane serine protease 2)
- DBF4 (DBF4 zinc finger)

Transcript models since retired from RefSeq, score 80 or more (108):
XM_004935648, XM_004935649, XM_004937551, XM_004937554, XM_004939343, XM_004940500, XM_004940501, XM_004940502, XM_004940505, XM_004940506, XM_004940510, XM_004941832, XM_004942427, XM_004946986, XM_004946990, XM_004946993, XM_004947076, XM_015274436, XM_015275322, XM_015275474, XM_015277554, XM_015277555, XM_015277630, XM_015277642, XM_015277643,
XM_015277644, XM_015277645, XM_015277647, XM_015277711, XM_015278045, XM_015279120, XM_015279424, XM_015280667, XM_015281283, XM_015281305, XM_015281443, XM_015281729, XM_015281730, XM_015281731, XM_015281732, XM_015282051, XM_015282686, XM_015282770, XM_015282771, XM_015282776, XM_015282841, XM_015282842, XM_015283493, XM_015283494, XM_015283756,
XM_015284239, XM_015284526, XM_015284937, XM_015284938, XM_015284939, XM_015284940, XM_015284941, XM_015284942, XM_015285814, XM_015286433, XM_015286508, XM_015287112, XM_015287407, XM_015287498, XM_015287953, XM_015287964, XM_015288066, XM_015288072, XM_015288717, XM_015289354, XM_015289427, XM_015289428, XM_015289489, XM_015290368, XM_015290369,
XM_015290641, XM_015291052, XM_015291435, XM_015291436, XM_015291438, XM_015291439, XM_015291440, XM_015291966, XM_015291967, XM_015292235, XM_015292237, XM_015292238, XM_015292240, XM_015292241, XM_015292379, XM_015292386, XM_015293261, XM_015293305, XM_015294701, XM_015296354, XM_015296783, XM_015296784, XM_015296785, XM_015296786, XM_015296788,
XM_015297556, XM_015300252, XM_015300256, XM_413805, XM_414421, XM_415281, XM_417344, XM_417506
